Organism: Homo sapiens
Source: miEAA, miRPathDB Reactome mature

microRNAs (8):
hsa-miR-1276 hsa-miR-22-3p hsa-miR-30a-3p hsa-miR-34a-3p hsa-miR-4301 hsa-miR-4313 hsa-miR-4659a-3p hsa-miR-4659b-3p

microRNA set: Pervasive developmental disorders
